# DAPH

Organism: Homo sapiens
Source: Probes & Drugs

Targets (34):
- ALDH1A1 (aldehyde dehydrogenase 1 family member A1): biochemical pActivity 4.4
- BLM (BLM RecQ like helicase): biochemical pActivity 4.75
- CHRM1 (cholinergic receptor muscarinic 1): biochemical pActivity 7.05
- CYP3A4 (cytochrome P450 family 3 subfamily A member 4): biochemical pActivity 5.8
- EGFR (epidermal growth factor receptor): biochemical pActivity 6.52
- GLA (galactosidase alpha): biochemical pActivity 4.9
- GMNN (geminin DNA replication inhibitor): biochemical pActivity 4.65
- HPGD (15-hydroxyprostaglandin dehydrogenase): biochemical pActivity 4.7
- KDM4E (lysine demethylase 4E): biochemical pActivity 4.5
- KMT2A (lysine methyltransferase 2A): biochemical pActivity 4.75
- LMNA (lamin A/C): biochemical pActivity 4.9
- MAPK1 (mitogen-activated protein kinase 1): biochemical pActivity 4.5
- MAPT (microtubule associated protein tau): biochemical pActivity 4.85
- MEN1 (menin 1): biochemical pActivity 4.75
- NFKB1 (nuclear factor kappa B subunit 1): biochemical pActivity 5.0
- NFO: biochemical pActivity 5.1
- NPSR1 (neuropeptide S receptor 1): biochemical pActivity 4.9
- PDGFRA (platelet derived growth factor receptor alpha): cellular pActivity 4.0
- PDGFRB (platelet derived growth factor receptor beta): cellular pActivity 4.0
- PMP22 (peripheral myelin protein 22): biochemical pActivity 4.42
- PRKCA (protein kinase C alpha): biochemical pActivity 4.1
- PRKCB (protein kinase C beta): biochemical pActivity 4.1
- PRKCD (protein kinase C delta): biochemical pActivity 4.1
- PRKCE (protein kinase C epsilon): biochemical pActivity 4.1
- PRKCG (protein kinase C gamma): biochemical pActivity 4.1
- PRKCH (protein kinase C eta): biochemical pActivity 4.1
- PRKCI (protein kinase C iota): biochemical pActivity 4.1
- PRKCQ (protein kinase C theta): biochemical pActivity 4.1
- PRKCZ (protein kinase C zeta): biochemical pActivity 4.1
- PRKD1 (protein kinase D1): biochemical pActivity 4.1
- PRKD3 (protein kinase D3): biochemical pActivity 4.1
- PTPN11 (protein tyrosine phosphatase non-receptor type 11): biochemical pActivity 5.05
- SRC (SRC proto-oncogene, non-receptor tyrosine kinase): biochemical pActivity 4.8
- THPO (thrombopoietin): biochemical pActivity 4.6
